Phenotype: UV resistance: normal
Species: Saccharomyces cerevisiae S288C
Database: Saccharomyces Genome Database phenotype annotations
Description: The level of resistance to ultraviolet radiation.

Genes whose perturbation gives this phenotype (10):
- CDC9 (DNA ligase (ATP) CDC9): reduction of function, classical genetics PMID:195865
- DNL4 (DNA ligase (ATP) DNL4): null, classical genetics PMID:9303323; null, classical genetics PMID:9242411
- ELG1 (Elg1p): null, classical genetics PMID:12912927
- MAG1 (DNA-3-methyladenine glycosylase II): reduction of function, classical genetics PMID:195865
- MMS1 (Mms1p): reduction of function, classical genetics PMID:195865
- MMS4 (Mms4p): reduction of function, classical genetics PMID:195865
- NTG1 (bifunctional N-glycosylase/AP lyase NTG1): null, classical genetics PMID:8855249
- PTH2 (aminoacyl-tRNA hydrolase): null, classical genetics PMID:17082762
- RAD3 (TFIIH/NER complex ATP-dependent 5'-3' DNA helicase subunit RAD3): conditional, classical genetics, permissive temperature (30°C) PMID:2174856; reduction of function, classical genetics PMID:3023877
- YKU70 (ATP-dependent DNA helicase YKU70): null, classical genetics PMID:9303323; null, classical genetics PMID:9242411
